Organism: Homo sapiens
Source: Harmonizome dataset GO Biological Process Annotations 2023
Set type: biological process
Association: gene-biological process associations from curated gene annotations
Measurement: association by literature curation

Genes (52):
- APP (amyloid beta precursor protein)
- BDNF (brain derived neurotrophic factor)
- CHRNB2 (cholinergic receptor nicotinic beta 2 subunit)
- CLSTN1 (calsyntenin 1)
- CLSTN2 (calsyntenin 2)
- CLSTN3 (calsyntenin 3)
- CUX2 (cut like homeobox 2)
- DLG5 (discs large MAGUK scaffold protein 5)
- EIF4G1 (eukaryotic translation initiation factor 4 gamma 1)
- EPHB1 (EPH receptor B1)
- EPHB2 (EPH receptor B2)
- EPHB3 (EPH receptor B3)
- GHRL (ghrelin and obestatin prepropeptide)
- GPC4 (glypican 4)
- GPRASP3 (G protein-coupled receptor associated sorting protein family member 3)
- GRID2 (glutamate ionotropic receptor delta type subunit 2)
- IL1RAP (interleukin 1 receptor accessory protein)
- IL1RAPL1 (interleukin 1 receptor accessory protein like 1)
- IL1RAPL2 (interleukin 1 receptor accessory protein like 2)
- LHFPL4 (LHFPL tetraspan subfamily member 4)
- LRFN4 (leucine rich repeat and fibronectin type III domain containing 4)
- LRFN5 (leucine rich repeat and fibronectin type III domain containing 5)
- LRRC4B (leucine rich repeat containing 4B)
- LRRTM3 (leucine rich repeat transmembrane neuronal 3)
- MDGA1 (MAM domain containing glycosylphosphatidylinositol anchor 1)
- MEF2C (myocyte enhancer factor 2C)
- MUSK (muscle associated receptor tyrosine kinase)
- MYCBP2 (MYC binding protein 2)
- NLGN1 (neuroligin 1)
- NLGN2 (neuroligin 2)
- NLGN3 (neuroligin 3)
- NRXN1 (neurexin 1)
- PDLIM5 (PDZ and LIM domain 5)
- PTPRD (protein tyrosine phosphatase receptor type D)
- RAB17 (RAB17, member RAS oncogene family)
- RAP2A (RAP2A, member of RAS oncogene family)
- ROBO2 (roundabout guidance receptor 2)
- SETD5 (SET domain containing 5)
- SLIT1 (slit guidance ligand 1)
- SLITRK1 (SLIT and NTRK like family member 1)
- SLITRK2 (SLIT and NTRK like family member 2)
- SLITRK3 (SLIT and NTRK like family member 3)
- SLITRK4 (SLIT and NTRK like family member 4)
- SLITRK5 (SLIT and NTRK like family member 5)
- SLITRK6 (SLIT and NTRK like family member 6)
- SNCA (synuclein alpha)
- SRPX2 (sushi repeat containing protein X-linked 2)
- SYNDIG1 (synapse differentiation inducing 1)
- TLR2 (toll like receptor 2)
- VPS35 (VPS35 retromer complex component)
- WNT3A (Wnt family member 3A)
- WNT7A (Wnt family member 7A)

Gene list: regulation of synapse assembly
Any process that modulates the frequency, rate or extent of synapse assembly, the aggregation, arrangement and bonding together of a set of components to form a synapse. (Gene Ontology, GO_0051963)
Link: http://amigo.geneontology.org/amigo/term/GO_0051963
